# Idiopathic Short Stature, Autosomal

Organism: Homo sapiens
Source: Rat Genome Database disease ontology annotations
Evidence codes: EXP inferred from experiment; IAGP association of genotype and phenotype

Genes annotated directly (4):
- GHR (growth hormone receptor): EXP from CTD; IAGP from OMIM; IAGP from ClinVar PMID:11502828; 5 more
- GHSR (growth hormone secretagogue receptor): IAGP from ClinVar
- IGFALS (insulin like growth factor binding protein acid labile subunit): IAGP PMID:23488611
- SPAG17 (sperm associated antigen 17): IAGP PMID:19893584

Identifier: DOID:9007303
Synonyms: GHIP; GROWTH HORMONE INSENSITIVITY, PARTIAL; Growth Hormone, Insensitivity To, Partial; partial isolated growth hormone deficiency; SHORT STATURE DUE TO PARTIAL GHR DEFICIENCY
Parent terms: is a isolated growth hormone deficiency
